NSC-695801
Homo sapiens, DGIdb

Targets (6):
- ATXN2 (ataxin 2): DTC
- FEN1 (flap structure-specific endonuclease 1): DTC
- GMNN (geminin DNA replication inhibitor): DTC
- PAX8 (paired box 8): DTC
- RAD52 (RAD52 DNA repair protein): DTC
- SMAD3 (SMAD family member 3): DTC
